Gene list: Autosomal recessive Charcot-Marie-Tooth disease type 2X ORPHA:466775
Species: Homo sapiens
Database: Enrichr library Orphanet Augmented 2021
Set type: genes associated with a disease
Resource: http://www.orphadata.org/

Genes (101):
ACAP2, AGO4, AKAP13, AP000769, ARFGEF1, ASH1L, ATAD2B, ATF7IP, ATG2B, ATM, ATOSA, ATP11B, ATXN7, BAZ2B, BICRAL, BIRC6, BLTP1, BRD10, BRWD1, BTAF1, CARF, CDK13, CEP192, CEP350, CHD2,
CNTRL, DDX6, DENND4C, DMXL1, DNAH1, DOP1A, DYRK1A, ELF2, FBXO38, FRYL, HEATR5B, HELZ, HERC1, HIPK3, INO80D, KANSL1L, KDM4C, KDM5A, KMT2C, LNPEP, MARF1, MON2, MORC3, MYCBP2, N4BP2L2,
NAIP, NCOA2, NIPBL, PCF11, PHC3, PHF3, PIKFYVE, RBL2, RC3H1, RELCH, RESF1, RICTOR, RNF213, SCAF11, SENP7, SETDB2, SETX, SLC12A6, SMCHD1, SMG1, SMG1P1, SPG11, SYNRG, SZT2, TAF1,
TASOR, TCP11L2, TET2, TNRC6B, TRAPPC11, TRAPPC8, TUT7, UBR1, UBR2, USF3, USP15, USP25, USP34, VCPIP1, VPS13B, VPS13C, VPS13D, VPS8, XRN1, ZBTB37, ZC3H11A, ZNF292, ZNF33A, ZNF407, ZNF808,
ZZEF1
